cellular response to mycotoxin
Macaca mulatta, Gene Ontology annotations

Any process that results in a change in state or activity of a cell (in terms of movement, secretion, enzyme production, gene expression, etc.) as a result of a mycotoxin stimulus. A mycotoxin is a toxic chemical substance produced by fungi.

Identifier: GO:0036146
Parent terms: is a response to mycotoxin; is a cellular response to toxic substance
Aspect: biological process
Evidence codes: IEA electronic annotation

Genes annotated directly (1):
- CERS1 (ceramide synthase 1): involved in, IEA
